Set: PMC8828848-41598 2022 6001 MOESM3 ESM.xlsx-STRING PPI Stats -Up-Supplementary File PPI Network By STRING Database For Up-Regulated DEGs In HD High Diarrhoea
Species: Homo sapiens
Database: Enrichr library Rummagene signatures
Study: PMC8828848
Set type: gene sets mined from supplementary tables of open-access papers
Resource: https://rummagene.com/

Labelled up (265):
SHANK1, SH3PXD2A, RGMA, LARP6, BMAL2, DYNC1I1, LRG1, ARHGEF40, RIMS1, INPP5A, SEMA3C, DUOX2, NTNG1, WDR35, FLNC, EHD2, PPP1R12C, EFEMP2, GC, PFN2, TCF7L1, PRUNE2, ROBO2, ITGB1BP2, BTC,
MAML2, TGFB1I1, GLI2, RSPH9, TMEM17, THBS2, LIMS2, TEX28, TNS1, ANTXR1, CNTN3, ATP1A2, SLC2A4, TMTC1, SLC6A2, CAVIN1, MMP16, PDZRN4, SOX5, GPR153, IGF2, LAMB1, KANK2, B3GAT2, PPP1R14A,
FRZB, ARHGEF10L, CACNB2, CACNA1C, RRAGD, FLNA, CSRP1, AHNAK, RUNX1T1, ME1, ITGB3, FGF10, RBM24, ST8SIA2, TRIM9, VGLL3, MEIS1, COL5A1, AKAP6, FREM2, RASSF8, PARD3B, DGKG, PRKG1, FGF5,
RRAS, SOBP, SAMD4A, SYNC, SVIL, FN1, FKBP10, KLHL42, PDGFD, DCBLD2, VCL, PLCB4, DGKB, MANEAL, SLC8A1, FNDC5, PPM1E, RBPMS2, ALPK3, SVEP1, GLP1R, PHLDB2, MNS1, PRKD1, FLRT2,
NOVA1, RIC3, POPDC3, GNB5, CSPG4, PRSS35, RHOJ, RYR2, PDZD2, FERMT2, WTIP, WASF3, KLHDC8B, AMOTL1, SORBS2, ITGA5, COL6A3, RAI2, DDIT4L, INHBA, NPAS3, CHRDL1, A4GALT, AKAP12, ZNF503,
DAAM1, FBXO30, ETV4, BNC2, SYNPO2, CAP2, TEAD1, MCAM, SNAP25, PPP1R3C, MAP1A, DYRK3, PTPN14, NES, RYR3, PLXNA4, ZCCHC24, SLC35F1, VIT, PRKAA2, TFF2, SMYD1, KCNB1, BOC, GDNF,
PRDM5, ADAMTSL3, DKK3, NRP2, IRAG1, SERTAD4, SHC2, RAI14, EYA2, MYOM1, ACTG2, LTBP1, ENAH, FADS3, DIP2C, DDR2, CACNA2D1, KCNMA1, PCOLCE2, MXRA7, TYRO3, IFT27, FAT4, THBS1, PTGIS,
TMOD1, TNC, CAVIN2, SCN5A, PRDM6, DUSP3, SPTSSB, SH3GL3, ZFHX4, EGLN3, ANTXR2, MTUS2, RFX2, LTBP3, CFL2, PALLD, NEXMIF, PGM5, SMTN, CHRDL2, ABI3BP, DMPK, EBF2, PDLIM3, EFNA5,
NIPAL4, EFNB3, LRRN1, KL, SNPH, HS3ST2, TGFB2, PPP1R12A, NPTXR, MYH11, ZEB1, PRIMA1, RBPMS, MPDZ, IGF1, NAV3, CDK14, MLLT11, SSPN, FILIP1, ZNF385B, PRDM8, PRICKLE1, CILP, WASF1,
PDE1A, DES, FXYD1, KCNIP4, CRYAB, SPARCL1, GRIK5, SDK2, NEXN, FIBIN, COL8A2, CREB5, ACTA2, RBMS3, KIF5C, MPPED2, TANC2, HSPB7, ELN, PTGS2, NFATC4, SVOP, SPEG, PROM2, KCNQ4,
DST, TPM1, PPP1R14C, GLIS3, FHL1, MAP1B, THBS4, EMP2, MYLK, BFSP1, FGF11, MRGPRF, TKTL1, SYNM, JMY
